Compound: PALBOCICLIB
Species: Homo sapiens
Database: Probes & Drugs

Targets (90):
- CHRM1 (cholinergic receptor muscarinic 1): biochemical pActivity 5.14; cellular pActivity 4.99
- CCNK (cyclin K): cellular pActivity 5.92
- PRKX (protein kinase cAMP-dependent X-linked catalytic subunit): biochemical pActivity 5.6
- CSNK2A1 (casein kinase 2 alpha 1): biochemical pActivity 6.12
- DYRK1B (dual specificity tyrosine phosphorylation regulated kinase 1B): biochemical pActivity 7.0
- CDK5R1 (cyclin dependent kinase 5 regulatory subunit 1): biochemical pActivity 5.75
- OPRM1 (opioid receptor mu 1): biochemical pActivity 5.32
- CHRNA4 (cholinergic receptor nicotinic alpha 4 subunit): biochemical pActivity 5.5
- STK16 (serine/threonine kinase 16): biochemical pActivity 5.0
- ROCK2 (Rho associated coiled-coil containing protein kinase 2): biochemical pActivity 6.9
- MAP4K5 (mitogen-activated protein kinase kinase kinase kinase 5): biochemical pActivity 5.8
- JAK3 (Janus kinase 3): biochemical pActivity 7.2
- MAPK8 (mitogen-activated protein kinase 8): biochemical pActivity 5.8
- ACHE (acetylcholinesterase (Yt blood group)): biochemical pActivity 5.18
- AKT2 (AKT serine/threonine kinase 2): inhibitor; biochemical pActivity 5.71
- GRK2 (G protein-coupled receptor kinase 2): inhibitor; biochemical pActivity 5.93
- PDE4A (phosphodiesterase 4A): biochemical pActivity 5.24
- MED23 (mediator complex subunit 23): biochemical pActivity 5.52
- CAMK2B (calcium/calmodulin dependent protein kinase II beta): biochemical pActivity 5.8
- AAK1 (AP2 associated kinase 1): biochemical pActivity 5.38
- TAOK2 (TAO kinase 2): biochemical pActivity 4.55
- CAMK2G (calcium/calmodulin dependent protein kinase II gamma): biochemical pActivity 5.03
- PIP4K2C (phosphatidylinositol-5-phosphate 4-kinase type 2 gamma): inhibitor; biochemical pActivity 5.79
- MAP2K4 (mitogen-activated protein kinase kinase 4): biochemical pActivity 5.9
- FLT3 (fms related receptor tyrosine kinase 3): biochemical pActivity 5.46
- SLC6A3 (solute carrier family 6 member 3): biochemical pActivity 4.72
- MAP4K2 (mitogen-activated protein kinase kinase kinase kinase 2): biochemical pActivity 5.6
- LRRK2 (leucine rich repeat kinase 2): biochemical pActivity 5.6
- CCNE2 (cyclin E2): biochemical pActivity 5.04
- TTK (TTK protein kinase): inhibitor
- HRH3 (histamine receptor H3): biochemical pActivity 4.66
- CDK1 (cyclin dependent kinase 1): biochemical pActivity 5.01
- CDK6 (cyclin dependent kinase 6): inhibitor; biochemical pActivity 7.8; cellular pActivity 6.92
- CCNA1 (cyclin A1): biochemical pActivity 5.75
- ADRA2A (adrenoceptor alpha 2A): biochemical pActivity 4.96
- CDK2 (cyclin dependent kinase 2): biochemical pActivity 6.22; cellular pActivity 5.06
- ALK (ALK receptor tyrosine kinase): biochemical pActivity 5.8
- CDK17 (cyclin dependent kinase 17): biochemical pActivity 5.9
- NEK2 (NIMA related kinase 2): biochemical pActivity 5.5
- RET (ret proto-oncogene): biochemical pActivity 5.6
- CLK2 (CDC like kinase 2): biochemical pActivity 6.5
- STING1 (stimulator of interferon response cGAMP interactor 1): biochemical pActivity 8.22
- PRKAA1 (protein kinase AMP-activated catalytic subunit alpha 1): biochemical pActivity 6.0
- CDK9 (cyclin dependent kinase 9): biochemical pActivity 6.05
- CDK4 (cyclin dependent kinase 4): inhibitor; biochemical pActivity 7.96; cellular pActivity 7.05
- OPRD1 (opioid receptor delta 1): biochemical pActivity 4.85
- RIOK2 (RIO kinase 2): inhibitor; biochemical pActivity 5.69
- CCND2 (cyclin D2): biochemical pActivity 7.81; cellular pActivity 7.94
- CSNK2B (casein kinase 2 beta): biochemical pActivity 6.35
- CDK16 (cyclin dependent kinase 16): biochemical pActivity 5.56
- KCNH2 (potassium voltage-gated channel subfamily H member 2): biochemical pActivity 4.99
- ADORA3 (adenosine A3 receptor): biochemical pActivity 4.66
- ABCB11 (ATP binding cassette subfamily B member 11): biochemical pActivity 4.0
- CCNB2 (cyclin B2): biochemical pActivity 5.01
- PAK4 (p21 (RAC1) activated kinase 4): biochemical pActivity 5.4
- TAOK1 (TAO kinase 1): biochemical pActivity 6.3
- PDE4D (phosphodiesterase 4D): biochemical pActivity 5.72
- CCND3 (cyclin D3): biochemical pActivity 7.82; cellular pActivity 8.13
- SLC6A2 (solute carrier family 6 member 2): biochemical pActivity 4.61
- DAPK3 (death associated protein kinase 3): biochemical pActivity 6.9
- MAP4K4 (mitogen-activated protein kinase kinase kinase kinase 4): biochemical pActivity 5.9
- DYRK1A (dual specificity tyrosine phosphorylation regulated kinase 1A): biochemical pActivity 6.1
- CDK5 (cyclin dependent kinase 5): biochemical pActivity 6.5
- MST1R (macrophage stimulating 1 receptor): biochemical pActivity 5.5
- CCNT2 (cyclin T2): biochemical pActivity 5.96
- CHRM2 (cholinergic receptor muscarinic 2): biochemical pActivity 5.36
- GSK3B (glycogen synthase kinase 3 beta): biochemical pActivity 4.95
- PRKD3 (protein kinase D3): biochemical pActivity 4.79
- CLK4 (CDC like kinase 4): biochemical pActivity 7.7
- PARP1 (poly(ADP-ribose) polymerase 1): biochemical pActivity 8.46
- CHRM3 (cholinergic receptor muscarinic 3): biochemical pActivity 5.07
- CCNB3 (cyclin B3): biochemical pActivity 5.01
- CCNB1 (cyclin B1): biochemical pActivity 5.01
- PDE5A (phosphodiesterase 5A): biochemical pActivity 5.54
- BMP2K (BMP2 inducible kinase): biochemical pActivity 4.58
- SLC18A2 (solute carrier family 18 member A2): biochemical pActivity 5.68
- MET (MET proto-oncogene, receptor tyrosine kinase): biochemical pActivity 5.6
- CHEK1 (checkpoint kinase 1): biochemical pActivity 5.6
- RPS6KA3 (ribosomal protein S6 kinase A3): biochemical pActivity 6.1
- PIP4K2A (phosphatidylinositol-5-phosphate 4-kinase type 2 alpha): biochemical pActivity 6.68
- CCND1 (cyclin D1): biochemical pActivity 8.0; cellular pActivity 7.96
- CSNK2A2 (casein kinase 2 alpha 2): biochemical pActivity 6.31
- MAPK9 (mitogen-activated protein kinase 9): biochemical pActivity 5.54
- PRKD2 (protein kinase D2): biochemical pActivity 5.25
- CCNE1 (cyclin E1): biochemical pActivity 4.3; cellular pActivity 5.04
- TAOK3 (TAO kinase 3): biochemical pActivity 4.8
- CCNT1 (cyclin T1): biochemical pActivity 6.57; cellular pActivity 5.96
- CLK1 (CDC like kinase 1): biochemical pActivity 6.56
- CAMK2D (calcium/calmodulin dependent protein kinase II delta): biochemical pActivity 6.21
- CCNA2 (cyclin A2): biochemical pActivity 6.22; cellular pActivity 5.06
